NFE2L2 (NFE2 like bZIP transcription factor 2)
Homo sapiens, ChEA3, ARCHS4 co-expression library

Content: the 300 genes whose expression follows the factor's most closely across public RNA-seq samples

Co-expressed genes (300):
TRAV34, FTH1, DRAM1, ICAM1, SOCS3, FTL, CD44, CAST, BCL3, AHR, CREG1, ANXA5, SQSTM1, CD68, NINJ1, CYP1B1, ZC3H12A, PLAUR, AMPD3, TIPARP, FOSL2, CCR5, KLF5, CD274, FNDC3B,
S100A11, SQOR, TMBIM1, IL1R1, IL1RN, CTSZ, TNIP1, IL1B, SPSB1, RNF19B, CD59, BHLHE40, LHFPL2, TUBB, INSIG1, PTGS2, HEXB, GPNMB, CTSB, IFNGR2, SGPP2, HNRNPA1, MSC, CEBPB, SRXN1,
TRAJ37, ETS2, ZC3HAV1, PLA2G7, GRN, EMILIN2, PFKFB3, NFKBIA, TNF, IRAK2, SCPEP1, LILRB4, ADD2, RAB7B, TRAF1, ATP13A3, SALL2, TRAM1, SOD2, LAMP2, PSAP, ADGRL1, RELB, SRC, PNRC1,
SLAMF7, SNX9, ALCAM, EMP1, ANTXR2, PSIP1, CTSL, TMSB15A, ADAM9, TOM1, FPR3, ATF3, LACC1, SLC7A11, ACVR2B, UBC, CRMP1, NFKB2, TICAM1, CD63, SERPINB8, IL13RA1, LAP3, DHFR, NAMPT,
RPL36, PIM3, FUCA1, KLF3, CTSH, CDKN1A, RPS10, LGMN, SMARCA4, LACTB, CBX2, NIPAL4, CXCL16, NPC1, GK, RCOR2, GPR84, SSBP3, CECR2, PXDC1, DPYSL5, CAPN2, LGALS3, SDC4, H3-3A,
CD9, USP12, GNS, SBDS, PERP, CACNG7, SOX12, AQP3, TUBB2B, DUSP5, RPL6, JPT1, NPC2, GJB2, OSGIN1, SLC15A3, EHMT2, RPL36A, NFKBIZ, SAMSN1, PARP1, BRSK2, ANXA1, HNMT, FCGRT,
NREP, ARHGAP31, RAB7A, ZNFX1, C1QC, TLR2, TNIP3, OSMR, TRIM29, RPL37A, ANXA2, IFI30, GCLC, IER3, VAMP3, RGCC, GBP1, TMBIM6, ASAH1, SPHK1, TNFAIP2, TNS3, SV2A, IQGAP1, CBX1,
MSH2, GPR137B, FLVCR2, RGL1, YWHAE, MYOF, INA, EHF, DAB2, IGF2BP1, S100A10, ETV3, RBM47, CDKN2B, SLC31A2, TPP1, ACOD1, KIF3C, STMN3, LAMP1, SDCBP, NASP, TNFAIP3, RPL13A, RND2,
THBD, SBK1, PAICS, RPS29, TUBA1A, SIRPA, TES, SIGLEC1, RPL35A, ZFP36, PPP1R15A, STMN2, MAP3K8, BACH1, MAP2, EHD4, SEPHS1, NR3C1, ACSL1, IL1A, CDC25A, SEPTIN3, NFKBIE, ITM2B, PILRA,
TRIP10, KLHL23, ANKRD13B, NEK6, CMTM6, IFNGR1, SEZ6L2, PLSCR1, ME1, FZD3, CCR1, STX11, MARCKSL1, CD83, SATB1, RNF144B, KIF5C, SNRPF, CTSD, PPIF, SLFN5, PHF21B, SNRPN, UCHL1, NKAIN1,
EPAS1, CTSA, MAFB, STOM, MTF1, TP63, LAPTM4A, NR4A3, TBC1D2, GALNT3, CAPG, LITAF, GM2A, AUTS2, STMN1, TANK, PARP12, GBP3, MGAT1, CYP27A1, CXCL8, RPS15, SLAMF8, IL15RA, SEMA6A,
RPL7A, ATP5MC2, DBN1, TAGLN3, HMGB3, EZR, GCLM, RPS25, NPL, MSANTD3-TMEFF1, SELENOP, RBFOX2, C1S, GABRB3, CD163, NCAM1, C1R, SLC39A8, IFIH1, DNMT3A, VRTN, C1QA, TNFRSF1B, RPL11, SUSD6
